degenerating rest of paramesonephric duct of male
Mus musculus, Alliance of Genome Resources curated wild-type expression

Identifier: EMAPA:29196
Parent terms: part of paramesonephric duct of male
Child terms with annotated genes: epithelium of degenerating rest of paramesonephric duct of male (5); mesenchyme of degenerating rest of paramesonephric duct of male (5)
Aspect: anatomical structure

Genes expressed here (7):
- Meis1 (Meis homeobox 1): (TS23, RNA in situ)
- Tcf7 (transcription factor 7, T cell specific): (TS23, RNA in situ)
- Nfib (nuclear factor I/B): (TS23, RNA in situ)
- Hoxb8 (homeobox B8): (TS23, RNA in situ)
- Usf1 (upstream transcription factor 1): (TS23, RNA in situ)
- Dnmt1 (DNA methyltransferase 1): (TS23, RNA in situ); (TS22, RNA in situ)
- Amhr2 (anti-Mullerian hormone type 2 receptor): (TS23, knock-in reporter) PMID:18213646
